GO term: demethylation
Species: Drosophila melanogaster
Database: Gene Ontology annotations
Description: The process of removing one or more methyl groups from a molecule.
Identifier: GO:0070988
Parent terms: is a metabolic process
Child terms with annotated genes: oxidative demethylation (1)
Aspect: biological process
Evidence codes: IEA electronic annotation

Genes annotated directly (1):
- CG4036 (uncharacterized protein): involved in, IEA

Further genes annotated to more specific terms (1):
AlkB
